Disease: Hearing Disorders
Species: Homo sapiens
Database: Comparative Toxicogenomics Database
Identifier: MESH:D006311

Marker or mechanism genes (5):
- SRRM4 (serine/arginine repetitive matrix 4): PMID 17613114
- SIRT3 (sirtuin 3): PMID 39945816
- NIPBL (NIPBL cohesin loading factor): PMID 19763162
- TTPA (alpha tocopherol transfer protein): PMID 10896705
- PRKRA (protein activator of interferon induced protein kinase EIF2AK2): PMID 25554729
